# multiple chemical sensitivity

Organism: Caenorhabditis elegans
Source: Alliance of Genome Resources disease annotations
Evidence codes: IEA electronic annotation

A syndrome that is an adverse physical reaction to low levels of many common chemicals.

Associated genes (38):
- cyp-23A1 (CYtochrome P450 family): implicated via orthology, IEA based on CYP2C19 (Hsa)
- cyp-33A1 (CYtochrome P450 family): implicated via orthology, IEA based on CYP2C19 (Hsa)
- cyp-33B1 (CYtochrome P450 family): implicated via orthology, IEA based on CYP2C19 (Hsa)
- cyp-33C1 (CYtochrome P450 family): implicated via orthology, IEA based on CYP2C19 (Hsa)
- cyp-33C11 (CYtochrome P450 family): implicated via orthology, IEA based on CYP2C19 (Hsa)
- cyp-33C12 (CYtochrome P450 family): implicated via orthology, IEA based on CYP2C19 (Hsa)
- cyp-33C2 (CYtochrome P450 family): implicated via orthology, IEA based on CYP2C19 (Hsa)
- cyp-33C3 (CYtochrome P450 family): implicated via orthology, IEA based on CYP2C19 (Hsa)
- cyp-33C4 (CYtochrome P450 family): implicated via orthology, IEA based on CYP2C19 (Hsa)
- cyp-33C5 (CYtochrome P450 family): implicated via orthology, IEA based on CYP2C19 (Hsa)
- cyp-33C6 (CYtochrome P450 family): implicated via orthology, IEA based on CYP2C19 (Hsa)
- cyp-33C7 (CYtochrome P450 family): implicated via orthology, IEA based on CYP2C19 (Hsa)
- cyp-33C8 (CYtochrome P450 family): implicated via orthology, IEA based on CYP2C19 (Hsa)
- cyp-33C9 (CYtochrome P450 family): implicated via orthology, IEA based on CYP2C19 (Hsa)
- cyp-33D1 (CYtochrome P450 family): implicated via orthology, IEA based on CYP2C19 (Hsa)
- cyp-33D3 (CYtochrome P450 family): implicated via orthology, IEA based on CYP2C19 (Hsa)
- cyp-33E1 (CYtochrome P450 family): implicated via orthology, IEA based on CYP2C19 (Hsa)
- cyp-33E2 (CYtochrome P450 family): implicated via orthology, IEA based on CYP2C19 (Hsa)
- cyp-34A1 (CYtochrome P450 family): implicated via orthology, IEA based on CYP2C19 (Hsa)
- cyp-34A10 (CYtochrome P450 family): implicated via orthology, IEA based on CYP2C19 (Hsa)
- cyp-34A2 (CYtochrome P450 family): implicated via orthology, IEA based on CYP2C19 (Hsa)
- cyp-34A5 (CYtochrome P450 family): implicated via orthology, IEA based on CYP2C19 (Hsa)
- cyp-34A6 (CYtochrome P450 family): implicated via orthology, IEA based on CYP2C19 (Hsa)
- cyp-34A7 (CYtochrome P450 family): implicated via orthology, IEA based on CYP2C19 (Hsa)
- cyp-34A8 (CYtochrome P450 family): implicated via orthology, IEA based on CYP2C19 (Hsa)
- cyp-34A9 (CYtochrome P450 family): implicated via orthology, IEA based on CYP2C19 (Hsa)
- cyp-35A1 (CYtochrome P450 family): implicated via orthology, IEA based on CYP2C19 (Hsa)
- cyp-35A2 (CYtochrome P450 family): implicated via orthology, IEA based on CYP2C19 (Hsa)
- cyp-35A3 (CYtochrome P450 family): implicated via orthology, IEA based on CYP2C19 (Hsa)
- cyp-35A4 (CYtochrome P450 family): implicated via orthology, IEA based on CYP2C19 (Hsa)
- cyp-35A5 (CYtochrome P450 family): implicated via orthology, IEA based on CYP2C19 (Hsa)
- cyp-35B1 (CYtochrome P450 family): implicated via orthology, IEA based on CYP2C19 (Hsa)
- cyp-35B2 (CYtochrome P450 family): implicated via orthology, IEA based on CYP2C19 (Hsa)
- cyp-35B3 (CYtochrome P450 family): implicated via orthology, IEA based on CYP2C19 (Hsa)
- cyp-35C1 (CYtochrome P450 family): implicated via orthology, IEA based on CYP2C19 (Hsa)
- cyp-35D1 (putative cytochrome P450 cyp-35D1): implicated via orthology, IEA based on CYP2C19 (Hsa)
- cyp-36A1 (putative cytochrome P450 CYP36A1): implicated via orthology, IEA based on CYP2C19 (Hsa)
- dach-1 (CYtochrome P450 family): implicated via orthology, IEA based on CYP2C19 (Hsa)

Identifier: DOID:4661
Synonyms: 20th century disease; chemical AIDS; idiopathic environmental illness; idiopathic environmental intolerance; multiple chemical sensitivities; multiple chemical sensitivity syndrome
Parent terms: is a syndrome; is a Environmental Illness
